Organism: Xenopus laevis
Source: Alliance of Genome Resources disease annotations
Evidence codes: IEA electronic annotation

Associated genes (11):
- cstf2.L (cleavage stimulation factor, 3' pre-RNA, subunit 2 L homeolog): implicated via orthology, IEA based on CSTF2 (Hsa)
- srpk3.S (SRSF protein kinase 3 S homeolog): implicated via orthology, IEA based on SRPK3 (Hsa)
- gdi1.S (GDP dissociation inhibitor 1 S homeolog): implicated via orthology, IEA based on GDI1 (Hsa)
- zmym3.S (zinc finger MYM-type containing 3 S homeolog): implicated via orthology, IEA based on ZMYM3 (Hsa)
- zmym3.L (zinc finger MYM-type containing 3 L homeolog): implicated via orthology, IEA based on ZMYM3 (Hsa)
- fgf13.S (fibroblast growth factor 13 S homeolog): implicated via orthology, IEA based on FGF13 (Hsa)
- fgd1.L (FYVE, RhoGEF and PH domain containing 1 L homeolog): implicated via orthology, IEA based on FGD1 (Hsa)
- srpk3.L (SRSF protein kinase 3 L homeolog): implicated via orthology, IEA based on SRPK3 (Hsa)
- gdi1.L (GDP dissociation inhibitor 1 L homeolog): implicated via orthology, IEA based on GDI1 (Hsa)
- fgf13.L (fibroblast growth factor 13 L homeolog): implicated via orthology, IEA based on FGF13 (Hsa)
- fgd1.S (FYVE, RhoGEF and PH domain containing 1 S homeolog): implicated via orthology, IEA based on FGD1 (Hsa)

Further genes annotated to more specific terms (37):
- syn1.L (synapsin I L homeolog)
- usp9x.L (ubiquitin specific peptidase 9 X-linked L homeolog)
- tspan7.S (tetraspanin 7 S homeolog)
- znf711.L (zinc finger protein 711 L homeolog)
- frmpd4.S (FERM and PDZ domain containing 4 S homeolog)
- brwd3.L (bromodomain and WD repeat domain containing 3 L homeolog)
- il1rapl1.S (interleukin 1 receptor accessory protein like 1 S homeolog)
- mid2.L (midline 2 L homeolog)
- arx.S (aristaless related homeobox S homeolog)
- pak3.S (p21 protein (Cdc42/Rac)-activated kinase 3 S homeolog)
- frmpd4.L (FERM and PDZ domain containing 4 L homeolog)
- znf711.S (zinc finger protein 711 S homeolog)
- dlg3.L (discs, large homolog 3 L homeolog)
- rps6ka3.S (ribosomal protein S6 kinase A3 S homeolog)
- rab39b.L (RAB39B, member RAS oncogene family L homeolog)
- usp9x.S (ubiquitin specific peptidase 9 X-linked S homeolog)
- klhl15.L (kelch like family member 15 L homeolog)
- syp.L (synaptophysin L homeolog)
- steep1.L (STING1 ER exit protein 1 L homeolog)
- klhl15.S (kelch like family member 15 S homeolog)
- acsl4.L (acyl-CoA synthetase long-chain family member 4 L homeolog)
- acsl4.S (acyl-CoA synthetase long-chain family member 4 S homeolog)
- kif4a.S (kinesin family member 4A S homeolog)
- ogt.L (O-linked N-acetylglucosamine (GlcNAc) transferase L homeolog)
- rab39b.S (RAB39B, member RAS oncogene family S homeolog)
- syp.S (synaptophysin S homeolog)
- slitrk2.S (SLIT and NTRK like family member 2 S homeolog)
- tspan7.L (tetraspanin 7 L homeolog)
- il1rapl1.L (interleukin 1 receptor accessory protein like 1 L homeolog)
- iqsec2.L (IQ motif and Sec7 domain 2 L homeolog)
- pak3.L (p21 protein (Cdc42/Rac)-activated kinase 3 L homeolog)
- arx.L (aristaless related homeobox L homeolog)
- dlg3.S (discs, large homolog 3 S homeolog)
- syn1.S (synapsin I S homeolog)
- iqsec2.S (IQ motif and Sec7 domain 2 S homeolog)
- rps6ka3.L (ribosomal protein S6 kinase A3 L homeolog)
- slitrk2.L (SLIT and NTRK like family member 2 L homeolog)

Disease: non-syndromic X-linked intellectual disability
A non-syndromic intellectual disability characterized by a X-linked inheritance pattern.
Identifier: DOID:0050776
Synonyms: X-linked non-specific mental retardation
Parent terms: is a non-syndromic intellectual disability; is a X-Linked Intellectual Developmental Disorders
Child terms with annotated genes: non-syndromic X-linked intellectual developmental disorder 111 (2); non-syndromic X-linked intellectual disability 106 (1); non-syndromic X-linked intellectual disability 104 (2); non-syndromic X-linked intellectual disability 19 (2); non-syndromic X-linked intellectual disability 103 (2); non-syndromic X-linked intellectual disability ARX-related (2); non-syndromic X-linked intellectual disability 21 (2); non-syndromic X-linked intellectual disability 58 (2); non-syndromic X-linked intellectual disability 99 (2); non-syndromic X-linked intellectual disability 50 (2); non-syndromic X-linked intellectual disability 96 (2); non-syndromic X-linked intellectual disability 1 (2); non-syndromic X-linked intellectual disability 100 (1); non-syndromic X-linked intellectual disability 90 (2); non-syndromic X-linked intellectual disability 93 (1); non-syndromic X-linked intellectual disability 97 (2); non-syndromic X-linked intellectual disability 101 (1); non-syndromic X-linked intellectual disability 63 (2); non-syndromic X-linked intellectual disability 30 (2); non-syndromic X-linked intellectual disability 107 (1); non-syndromic X-linked intellectual disability 41 (2); non-syndromic X-linked intellectual disability 72 (2)
